# TG(22:2(13Z,16Z)/20:2n6/22:2(13Z,16Z))

Organism: Homo sapiens
Source: Harmonizome dataset HMDB Metabolites of Enzymes
Set type: metabolite
Association: protein-metabolite associations by manual literature curation
Measurement: association by literature curation

Genes (34):
CETP APOA1 DGAT2 APOA5 CES1 LIPE LIPC MOGAT1 CEL LIPA PLB1 APOB LIPF MGLL DGAT1 APOE CD36 PNLIP APOC3 PNPLA4 LPL PNLIPRP2 CPT2 MTTP P4HB
PNPLA3 MOGAT2 CPT1A PNLIPRP1 APOA4 CPT1B SLC27A1 MOGAT3 LIPG

Link: http://www.hmdb.ca/metabolites/HMDB54511
